RUNX1 (RUNX family transcription factor 1) (part 4 of 9)
Homo sapiens, UniBind robust binding sites

Method: ChIP-seq peaks with a well-placed motif match, within 1000 bases of a transcription start site; from most of the collection's experiments

Genes with a site, most supported first, continued:
MIER1, ENSG00000289394, SERBP1, GADD45A, ZRANB2, ZRANB2-DT, NEGR1, AC092813.2, NEXN, NEXN-AS1, FUBP1, ENSG00000271576, CTBS, ENSG00000284882, C1orf52, AC092807.3, LINC01140, GBP5, ZNF644, RN7SL653P, RPL5, DIPK1A, RN7SL692P, ARHGAP29, CNN3,
ALG14, EXTL2, SLC30A7, MIR7852, PSRC1, AMPD2, WNT2B, ENSG00000261595, SLC16A1, ENSG00000226419, HIPK1-AS1, ENSG00000233730, WDR3, GDAP2, NBPF26, NOTCH2NLR, RNVU1-4, NBPF20, RNVU1-31, PIAS3, LIX1L, HJV, NBPF12, CHD1L, AC241644.3,
H2BC21, H2AC20, H2AC21, OTUD7B, RNU2-17P, CERS2, CDC42SE1, MLLT11, S100A12, S100A6, GATAD2B, LOC101928059, CREB3L4, ZBTB7B, THBS3, RUSC1, RUSC1-AS1, ASH1L-AS1, KHDC4, BGLAP, GPATCH4, AL590666.4, CRABP2, NTRK1, ARHGEF11,
DCAF8, DCAF8-DT, ENSG00000228917, HSPA6, LOC124904671, PBX1, POGK, TBX19, DNM3, PRDX6, PRDX6-AS1, RASAL2, RASAL2-AS1, RALGPS2, ENSG00000273062, TOR1AIP1, AL353708.3, ENSG00000230124, XPR1, ENSG00000270711, IER5, AL355482.1, ARPC5, PDC-AS1, CDC73,
PHLDA3, RNPEP, PPP1R12B, ENSG00000288925, ZC3H11A, ZBED6, PIK3C2B, RAB29, HSD11B1, HHAT, BPNT1, ENSG00000227925, AL513314.1, LOC105372984, TP53BP2, ENSG00000288999, PYCR2, ENSG00000255835, H3-3A, ACBD3, COQ8A, TRIM11, AL139288.1, ENSG00000279306, GNPAT,
FSAF1, ERO1B, EDARADD, AL359921.2, MTR, FH, KMO, ADSS2, CATSPERE, ENSG00000227671, SH3BP5L, MIR3124, AL513303.1, SFMBT2, SFTA1P, ENSG00000230322, SEC61A2, CDC123, NUDT5, CAMK1D, OPTN, CCDC3, ENSG00000289266, ACBD7, RPP38,
RPP38-DT, TRDMT1, HACD1, PLXDC2, LOC124902388, MIR1915HG, COMMD3, COMMD3-BMI1, KIAA1217, ENSG00000236894, ODAD2, AL390866.1, SVIL, MAP3K8, ENSG00000289874, LINC02644, CCDC7, ENSG00000286409, ITGB1-DT, ENSG00000288987, FZD8, ZNF248, ENSG00000236514, BMS1, CSGALNACT2,
CSGALNACT2-DT, RASGEF1A, ZFAND4, PARGP1, TIMM23, ENSG00000289299, ENSG00000254929, ERCC6, TIMM23B-AGAP6, TIMM23B, PARG, UBE2D1, CCDC6, ANK3, AL592430.2, NRBF2, AC022387.2, LOC105378333, AL133551.1, SLC25A16, LRRC20, TBATA, ENSG00000289592, ASCC1, ANAPC16,
DDIT4, ECD, FAM149B1, AC073389.1, C10orf55, AP3M1, COMTD1, ENSG00000272692, ZMIZ1, ANXA11, PRXL2A, AL844892.2, BMPR1A, AC067750.1, ENSG00000275693, CH25H, KIF20B, AL157400.3, BTAF1, CYP26A1, CEP55, NOC3L, DNTT, TLL2, RRP12,
UBTD1, R3HCC1L, CWF19L1, TWNK, OGA, KCNIP2-AS1, LDB1, GBF1, ENSG00000272933, INA, SH3PXD2A-AS1, XPNPEP1, ADD3, ADD3-AS1, NHLRC2, DCLRE1A, RGS10, ATE1, ENSG00000226864, AL157888.1, MKI67, BNIP3, INPP5A, IFITM3, AC136475.5,
RNH1, RASSF7, LMNTD2, SLC25A22, KRTAP5-1, TNNI2, ENSG00000229671, ZNF195, NUP98, TRIM22, ARFIP2, TIMM10B, ENSG00000283977, RRP8, ILK, AC091564.2, AC091564.6, DENND5A, WEE1, ENSG00000254554, FAR1, ENSG00000254791, RNA5SP331, SAAL1, ENSG00000255254,
ENSG00000171714, LGR4, ELP4, IMMP1L, TCP11L1, ENSG00000255427, PDHX, APIP, TRIM44, ALKBH3, ENSG00000246250, C11orf96, MDK, CSTPP1, MADD-AS1, MTCH2, CLP1, DTX4, PATL1, MS4A7, MS4A14, TMEM138, SYT7, MIR1908, LINC02733,
ENSG00000254454, AP001363.2, EEF1G, ENSG00000289562, ROM1, EML3, INTS5, UBXN1, TMEM179B, AP001160.3, RCOR2, NUDT22, FKBP2, LOC114841035, ENSG00000289058, SF1, ENSG00000269038, TIGD3, ENSG00000289231, ENSG00000278050, BANF1, EIF1AD, AP006287.2, PACS1, RAB1B,
ENSG00000254762, SLC29A2, RBM14, RBM14-RBM4, TOP6BL, LRFN4, AIP, CDK2AP2, ENSG00000289343, LRP5, ENSG00000250508, LINC02953, DHCR7, NADSYN1, PDE2A, RNF169, SPCS2, XRRA1, GDPD5, LRRC32, TSKU-AS1, B3GNT6, AP003680.1, CLNS1A, RSF1,
AAMDC, DDIAS, ANKRD42, ANKRD42-DT, TMEM126A, HIKESHI, CHORDC1, ENSG00000280367, SLC36A4, TAF1D, BKGD, ENSG00000284057, PANX1, LOC107984377, DCUN1D5, ENSG00000255065, ALKBH8, SLC35F2, POGLUT3, EXPH5, ZC3H12C, SIK2, RBM7, C11orf71, ENSG00000255663,
PCSK7, RNF214, TMPRSS13, TMEM25, TTC36-AS1, MIR4492, RN7SL688P, CBL, RNF26, USP2-AS1, ZNF202, ENSG00000290080, SPA17, SIAE, NRGN, ROBO3, RPUSD4, SIRAL1, ETS1, MIR6090, APLP2, AP002856.3, CCDC77, TULP3, CRACR2A,
ENSG00000283138, CCND2, ENSG00000285901, TNFRSF1A, VAMP1, LPAR5, ACRBP, ENSG00000111671, RPL13P5, CLEC4D, ENSG00000246115, ENSG00000214826, CLEC2D, PRR4, IQSEC3P2, ENSG00000256237, GPR19, H4C16, LINC02909, BMAL2, FAR2-AS1, IPO8, AC012673.1, SINHCAF, FLJ13224,
AMN1, AMN1-AS1, BICD1, BICD1-AS1, PLEKHA8P1, ANO6, SCAF11, ENSG00000289046, SLC38A4-AS1, VDR, CACNB3, FKBP11, FMNL3, AQP6, LARP4, POU6F1, EIF4B, CSAD, ZNF740, SLC61A1, PCBP2, MAP3K12, GPR84, BLOC1S1, ENSG00000258311,
ERBB3, ESYT1, NABP2, IL23A, BAZ2A, LOC124902947, LOC128125814, DCTN2, B4GALNT1, CTDSP2, ATP23, PPM1H, KICS2, ENSG00000243024, MSRB3, IRAK3, MDM2, GLIPR1L2, BBS10, EEA1, AC138123.1, ENSG00000257512, ENSG00000257252, PLXNC1, AMDHD1,
CCDC38, LTA4H, BLTP3B, AC010205.1, WASHC3, TDG, ENSG00000288744, AC089983.2, SLC41A2, C12orf75, LOC196469, FICD, LINC01498, KCTD10, UBE3B, MVK, MMAB, PPTC7, ENSG00000258373, TMEM116, HECTD4, SLC8B1, SDS, TESC, ENSG00000258285,
RAB35, RAB35-AS1, AC004263.2, PXN, RNU4-2, UNC119B, ACADS, ENSG00000256742, ORAI1, ENSG00000286586, LINC01089, SETD1B, DIABLO, LOC128125816, CLIP1, VPS37B, CDK2AP1, TMED2, ENSG00000247373, DDX55, TCTN2, BRI3BP, AC135388.1, AC073578.2, EP400,
EP400P1, PGAM5, ENSG00000238132, MPHOSPH8, IL17D, AL161772.1, LATS2, ENSG00000236953, ENSG00000231417, MTMR6, ENSG00000122043, B3GLCT, ENSG00000237637, SPART-AS1, SPART, ALG5, COG6, ELF1, MIR5006, AKAP11, SLC25A30, ENSG00000251015, RUBCNL, SUCLA2-AS1, CDADC1,
ENSG00000288743, PHF11, AL137060.3, ENSG00000279677, VPS36, SUGT1, SUGT1-DT, ENSG00000237092, COMMD6, UCHL3, ENSG00000261553, FBXL3, MYCBP2-AS1, AC001226.1, SLAIN1, MIR3665, EDNRB, RBM26-AS1, FARP1, GPR18, AL139035.2, TEX30, ENSG00000235280, LAMP1, AL442125.1,
OR4T1P, PARP2, AL355075.4, RPPH1, OSGEP, APEX1, METTL17, TRAV14DV4, RBM23, ENSG00000237054, PSMB5, THTPA, DTD2, ENSG00000203546, NUBPL, ENSG00000257155, RNU6-8, RALGAPA1, SEC23A, SEC23A-AS1, TRAPPC6B, FBXO33, LOC105370460, FANCM, ENSG00000258568,
NEMF, VCPKMT, TRIM9, RTRAF, NID2, CGRRF1, SOCS4, WDHD1, KTN1, KTN1-AS1, ARID4A, PSMA3-AS1, TOMM20L, ENSG00000258658, DAAM1, C14orf39, PRKCH, SNAPC1, AL049871.1, PPP2R5E, ENSG00000261242, MTHFD1, ENSG00000234911, AKAP5, GPHN,
ENSG00000289626, LOC646548, SLC8A3, ADAM21, SYNJ2BP, SYNJ2BP-COX16, ENSG00000275630, DCAF4, ZFYVE1, ENSG00000258376, AC005280.2, ENSG00000285006, MIR4505, YLPM1, ENSG00000259687, FLVCR2, AC007686.4, LINC02288, ALKBH1, SLIRP, ENSG00000284959, FOXN3, FOXN3-AS1, RPS6KA5, LOC124903436,
TC2N, ATXN3, RIN3, LGMN, SYNE3-AS1, BCL11B, CCNK, CCDC85C, AL160313.1, ZNF839, KLC1, LINC02280, MIR4710, INF2, CLBA1, CRIP2, IGHV1-3, IGHV3-13, IGHV4-34, UBE3A, AVEN, GOLGA8A, SPRED1, GPR176, BMF,
CHAC1, STARD9, UBR1, MAPDA, LCMT2, TUBGCP4, ZSCAN29, PDIA3, CATSPER2P1, GOLM2, ENSG00000289277, EIF3J, AFG2B, SLC12A1, MYEF2, CTXN2, SECISBP2L, COPS2, ENSG00000259467, AP4E1, ENSG00000273674, LYSMD2, ENSG00000259632, GNB5, ATOSA,
RNF111, VPS13C, ENSG00000259251, RPS27L, USP3, CSNK1G1, TRIP4, PLEKHO2, ENSG00000249240, PDCD7, PARP16, DIS3L, DIS3L-AS1, ENSG00000259347, SMAD3-AS1, TLE3, LINC02205, THSD4, CT62, MYO9A, SENP8, HEXA, HEXA-AS1, ENSG00000260729, AC090826.2,
COX5A, PTPN9, LOC101929408, TSPAN3, CHRNA5, MTHFS, AC015871.7, ST20-MTHFS, ENSG00000288604, ENSG00000258010, ENSG00000277782, LOC128071545, ENSG00000279834, WHAMM, RAMAC, AC024270.5, NMB, ZNF592, AC021739.2, WDR93, PEX11A, SEMA4B, IQGAP1, MAN2A2, ENSG00000258384,
VPS33B, VPS33B-DT, AC068831.6, ENSG00000284946, CHD2, MIR3175, MCTP2, RPL26P5, LOC105370997, LYSMD4, ASB7, AC015712.7, TM2D3, ENSG00000289028, ENSG00000226942, FAM234A, MCRIP2, UQCC4, CRAMP1, JPT2, NME3, RPS2, ENSG00000255198, ENSG00000255513, SNORA78,
MLST8, ENSG00000215154, LOC652276, ENSG00000260565, KCTD5, ENSG00000279901, FLYWCH2, ZNF597, AC006111.1, CORO7-PAM16, CORO7, CDIP1, UBN1, GLYR1, NAGPA, CIITA, ZC3H7A, NTAN1, VPS35L, LYRM1, DCUN1D3, LOC107984888, ABCA15P, NDUFAB1, PRKCB,
ARHGAP17, CLN3, ENSG00000261832, SGF29, AC020765.2, AC009133.4, PAGR1, HIRIP3, INO80E, SEPHS2, ZNF747-DT, ZNF785, AC093249.2, ENSG00000261487, ORAI3, FUS, VPS35, CNEP1R1, LOC124900375, ENSG00000260031, ENSG00000260249, AKTIP, ENSG00000245694, RSPRY1, PSME3IP1,
ARL2BP, CIAPIN1, COQ9, DOK4, ZNF319, CMTM2, CMTM3, DYNC1LI2, DYNC1LI2-DT, GFOD2, ENSG00000261884, TERF2, NQO1, NQO1-DT, PDPR, EXOSC6, ST3GAL2, DHODH, PMFBP1, RFWD3, TMPOP2, WDR59, ZFP1, CFDP1, AC009163.7,
MON1B, DYNLRB2, ENSG00000259867, ATMIN, C16orf46, ENSG00000245059, CMIP, ENSG00000197943, MLYCD, SLC38A8, MBTPS1, MEAK7, COTL1, ZDHHC7, AC092723.5, C16orf95, C16orf95-DT, ZC3H18, ENSG00000289151, PIEZO1, ANKRD11, TIMM22, ABR, CRK, MIR22HG,
AC090617.1, MNT, PAFAH1B1, CCDC92B, P2RX5, P2RX5-TAX1BP3, RN7SL774P, MED11, GP1BA, CAMTA2, AC004771.3, ENSG00000262678, ZFP3, ZFP3-DT, C1QBP, ENSG00000215067, RNASEK, CLEC10A, ELP5, CTDNEP1, ZBTB4, ENSG00000181222, EIF4A1, ENSG00000264772, ENSG00000263620,
SNORD118, AURKB, CTC1, RANGRF, PIK3R5-DT, SMCR8, TOP3A, SHMT1, LGALS9C, PRPSAP2, ENSG00000263045, DHRS7B, NATD1, MAP2K3, AC233702.7, POLDIP2, VMA12, ENSG00000258924, PROCA1, AC010761.6, GIT1, AC011840.2, AC005562.1, ENSG00000248121, ENSG00000290395,
ENSG00000290928, RPS17P3, AC138207.9, ENSG00000265118, UTP6, RHBDL3, LIG3, AC004223.2, SLFN5, AC022916.1, ENSG00000289211, AC022706.1, AC015911.2, GGNBP2, CWC25, MIR4727, CDK12, PNMT, MIEN1, ORMDL3, GSDMA, THRA, WIPF2, ENSG00000287644, KRTAP16-1,
STAT5A, MLX, TUBG1, RETREG3, HMGB3P27, ATP5MGP7, PLEKHH3, VPS25, PTGES3L-AARSD1, RUNDC1, PTGES3L, RND2, ETV4, ENSG00000261514, G6PC3, HROB, TMUB2, ASB16-AS1, SLC25A39, LOC124904009, FZD2, CCDC43, ENSG00000279879, GJC1, ENSG00000233483,
SPATA32, TBX21, CDK5RAP3, CALCOCO2, UBE2Z, PDK2, MRPL27, EME1, ANKRD40, AC005920.1, AC005920.3, COX11, STXBP4, DYNLL2, DYNLL2-DT, TSPOAP1, TRIM37, LOC124904039, LOC100996660, AC025048.7, H3P42, INTS2, METTL2A, DCAF7, ENSG00000288894,
ENSG00000279369, NOL11, BPTF, AC005332.6, AC005332.5, WIPI1, KCNJ2, KCNJ2-AS1, CD300LD, MRPL58, AC022211.3, JPT1, SUMO2, ACOX1, TEN1, TEN1-CDK3, MIR636, SOCS3, SOCS3-DT, TIMP2, CBX8, NPLOC4, CCDC137, OXLD1, P4HB,
AC145207.2, AC145207.7, CSNK1D, ENSG00000287737, WDR45B, ENSG00000279613, FN3KRP, ENSG00000263063, QTGAL, METRNL, CBX3P2, RPL21P127, ENSG00000262001, RAB12, NDUFV2, ENSG00000265257, ENSG00000288939, ENSG00000266955, RNMT, MIMS1, NPC1, OSBPL1A, TAF4B, TPGS2, KIAA1328,
MIR5583-1, MIR5583-2, SLC14A2, ARK2N, SMAD7, TCF4, ATP8B1-AS1, SERPINB8, LOC105372165, ENSG00000235297, AC015819.2, WDR18, ENSG00000267736, GAMT, UQCR11, ENSG00000267059, KLF16, ABHD17A, DOT1L, GNA15, GNA15-DT, S1PR4, ENSG00000289471, TJP3, MAP2K2,
TMIGD2, CHAF1A, MIR7-3, LONP1, CATSPERD, FUT6, CLPP, AC011491.3, DENND1C, TRIP10, SH2D3A, CTXN1, ENSG00000269139, CD320, KANK3, RAB11B, MIR4999, RAB11B-AS1, ENSG00000267986, ADAMTS10, ZNF562, ENSG00000196605, PPAN, PPAN-P2RY11, DNMT1,
MIR4322, S1PR2, ENSG00000167807, FDX2, TYK2, MIR1238, LDLR, PLPPR2, ECSIT, ZNF833P, ZNF441, ZNF433-AS1, ENSG00000286098, PRKACA, ADGRL1, CYP4F36P, ENSG00000289333, MED26, ENSG00000141979, MVB12A, AC010319.3, ENSG00000279300, ARRDC2, ENSG00000279172, SSBP4,
AC010335.1, KXD1, UPF1, COPE, DDX49, ZNF14, ENSG00000266904, ZNF56P, ZNF506, ENSG00000267581, ZNF493, BNIP3P39, ZNF254, ERVE-5, ENSG00000269303, FXYD5, HAMP, COX6B1, ZNF567, ENSG00000225975, ZNF850, ZNF850-DT, ZNF383, ZNF540, ZNF571,
SIPA1L3, WDR87, AC008395.1, DPF1, PPP1R14A, YIF1B, CATSPERG, PSMD8, RINL, CCER2, PLEKHG2, ZNF780B, ZNF780A, AC005614.1, ENSG00000269749, MAP3K10, ENSG00000237118, DMAC2, DEDD2, ZNF526, PAFAH1B3, PRR19, IRGQ, ZNF576, SRRM5,
PLAUR, ZNF155, ZNF284, ZNF226, AC138470.2, MIR4531, APOE, CLPTM1, PPM1N, SYMPK, IRF2BP1, PRKD2, ENSG00000278999, CARD8-AS1, EMP3, KDELR1, BAX, SAXO3, C19orf73, GFY, FLT3LG, ENSG00000273189, PRMT1, FUZ, PTOV1,
PTOV1-AS1, TBC1D17, NAPSA, ENSG00000289950, CLDND2, ENSG00000268957, SIGLEC12, ZNF614, ZNF432, AC011468.5, ZNF616, ZNF766, ZNF480, AC010320.3, ZNF701, ZNF611, MYADM, ENSG00000228323, NDUFA3, DNAAF3, SYT5, ZNF579, ZNF524, ZNF784, EPN1,
AC008735.2, ZNF583, ZNF667-AS1, ZNF667, ZFP28, ZFP28-DT, ZNF470, ZNF470-DT, ZNF211, ZNF586, ENSG00000268750, ZNF587B, ZNF417, ENSG00000269476, ZNF256, ZNF606, ZNF606-AS1, ZSCAN18, ERVK3-1, ENSG00000268230, ZNF497, ENSG00000269054, CHMP2A, CPSF3, AC012456.2,
TP53I3, ITSN2, DNMT3A, OST4, LINC01460, BABAM2, RBKS, FOSL2, GALNT14, SLC30A6, SLC30A6-DT, ENSG00000290100, SRSF7, MAP4K3, MAP4K3-DT, COX7A2L, ENSG00000232202, LINC01126, THADA, AC009236.2, PRKCE, RHOQ, ATP6V1E2, MSH6, CHAC2,
PRORSD1P, PUS10, PEX13, FAM161A, ENSG00000289247, MDH1, WDPCP, ENSG00000289943, PELI1, LINC02579, ENSG00000288986, RAB1A, LOC105369167, AC007389.5, MEIS1, PPP3R1-AS1, AC017083.1, CNRIP1, ANXA4, SMANTIS, TIMCC, AC022201.2, TGFA, TEX261, LOC105374796,
ENSG00000258881, PAIP2B, PRADC1, TLX2, KCMF1, C2orf68, IMMT, AC009309.1, RNU2-63P, LOC105374852, EIF2AK3-DT, ZNF892, ENSG00000289370, ANKRD36, INPP4A, AC079447.1, C2orf15, PDCL3, CNOT11, MIR4435-2HG, INSIG2, ENSG00000226856, EPB41L5, NIFK, AC012508.1,
AC012508.2, ERCC3, AC068282.1, AC068282.2, WDR33, UGGT1, ENSG00000289982, ARHGEF4, FAM168B, LINC03124, MGAT5, MIR3679, QTMAN, ORC4, MBD5, EPC2, ENSG00000228848, ENSG00000228236, MARCHF7, AC009961.1, MIR4785, PSMD14-DT, PSMD14, SCN9A, CERS6,
NOSTRIN, FASTKD1, SSB, UBR3, METAP1D, AC078883.2, ENSG00000232788, ENSG00000225205, MAP3K20, ATF2, MIR933, AC096649.1, AC079305.1, OSBPL6, PRKRA, PJVK, PDE1A, NCKAP1, NUP35, ZC3H15, GULP1, INPP1, NAB1, STAT1, CAVIN2,
ENSG00000233766, PGAP1, SATB2, TYW5, MAIP1, FAM117B, NBEAL1, NDUFS1, EEF1B2, PTH2R, PECR, TMEM169, AAMP, TMBIM1, CNPPD1, ENSG00000290093, ZFAND2B, MIR153-1, GMPPA, AC053503.5, SP110, ARMC9, ENSG00000289018, PTMA, PDE6D,
GIGYF2, AC093585.1, HDLBP, SEPTIN2, ATG4B, THAP4, TRIB3, TBC1D20, SNPH, PDYN-AS1, ENSG00000256566, NOP56, MIR1292, IDH3B, ENSG00000228293, PCED1A, VPS16, UBOX5, FASTKD5, ITPA, ENSG00000289494, ATRN, CDC25B, CENPB, ENSG00000274949,
PANK2, ENSG00000229539, AL356414.1, SMOX, LINC01433, SHLD1, LAMP5-AS1, ENSG00000230492, CD93, ENSG00000234832, AL121894.2, PYGB, HM13, TTLL9, NECAB3, AL121906.1, PIGU, AAR2, ACTR5, RN7SL615P, OSER1, OSER1-DT, FITM2, UBE2C, ACOT8,
ZSWIM3, NCOA5, TP53RK, ENSG00000271784, ENSG00000289848, B4GALT5, UBE2V1, PARD6B, PFDN4, PMEPA1, MIR298, PPP1R3D, CDH4-AS2, RPS21, RPS21-DT, ENSG00000272259, ENSG00000225978, HAR1B, ENSG00000274915, NKAIN4, ARFGAP1, STMN3, ENSG00000279610, DNAJC5, PRPF6,
TCEA2, SAMSN1, LOC105372738, ENSG00000288536, AP001442.1, AP001595.2, AJ006995.1, IFNAR1, ENSG00000289238, SETD4, ENSG00000236677, CBR3-AS1, DOP1B, MORC3, AP000692.2, CLDN14, TTC3, PIGP, AP001437.1, AP001437.2, ENSG00000235888, AF129408.1, BRWD1, ENSG00000255568, UBASH3A,
RSPH1, RSPH1-DT, TRAPPC10, PFKL, TRPM2, PTTG1IP, LSS, MCM3AP-AS1, MIR648, MICAL3, ENSG00000260924, ENSG00000289481, COMT, AC007731.3, P2RX6, ENSG00000284130, LRRC74B, ENSG00000206145, ENSG00000290799, YDJC, YPEL1, MAPK1, TOP3B, ENSG00000224465, IGLV9-49,
IGLV3-19, ENSG00000227755, AP000345.2, MIF, SPECC1L, ENSG00000215464, SPECC1L-ADORA2A, GUCD1, SNRPD3, GGT1, KIAA1671, CRYBB2P1, CRYBB1, ZNRF3, AP1B1, ENSG00000290778, NIPSNAP1, NF2, SLC35E4, DUSP18, AC004542.1, AC004542.2, SELENOM, DRG1, ENSG00000285404,
ENSG00000230866, RASD2, MB, TXN2, EIF3D, NCF4, IL2RB, ANKRD54, CBY1, FAM227A, APOBEC3F, LOC107985563, AL031590.1, RPS19BP1, ADSL, ENSG00000284431, LINC01315, RTL6, TTC38, GTSE1, TRMU, BRD1, KLHDC7B, RABL2B, RPL23AP82,
SETMAR, BHLHE40, MTMR14, IRAK2, LOC102723663, ENSG00000228242, ENSG00000290044, XPC, LSM3, AC093496.1, SLC6A6, CCDC174, CAPN7, COL6A4P1, SLC4A7, AZI2, ZCWPW2, ENSG00000283563, TRANK1, CTDSPL, ENSG00000290076, VILL, RPSA, MYRIP, TCAIM,
AC104187.1, ENSG00000186448, ENSG00000233509, TMEM42, MIR564, LARS2, CCRL2, ENSG00000288718, CCDC12, KIF9, KLHL18, ELP6, DALRD3, CCDC71, DAG1, MIR5193, HYAL2, ENSG00000272762, GLYCTK, PRKCD, ENSG00000174840, AC092418.2, AC137936.1, PXK, SCAANT1,
TMF1, ZNF654, LOC128031834, ENSG00000239445, DCBLD2, AC091212.1, LNP1, TFG, ZBTB11, ZBTB11-AS1, ENSG00000244119, CBLB, ENSG00000288848, LINC01990, NECTIN3, PHLDB2, AC117509.1, QTRT2, CCDC191, ZBTB20, AC026341.1, ENSG00000288896, LOC124909412, CD80, STXBP5L,
POLQ, CD86, MIX23, FAM162A, HSPBAP1, SLC49A4, ADCY5, CCDC14, 7SK, SLC41A3, MIR6825, ABTB1, RN7SL698P, ENSG00000206417, H1-10, RPL32P3, MBD4, IFT122, TMCC1, ALG1L2, ENSG00000250129, DNAJC13, BFSP2-AS1, CDV3, SRPRB,
AC080128.2, RAB6B, RASA2, RNF7, ENSG00000285558, TFDP2, XRN1, CHST2, PFN2, RNA5SP146, RSRC1, IFT80, SMC4, SERPINI1, TERC, Telomerase-vert, AC125613.1, ATP11B, ENSG00000240063, RPSAP31, ABCC5, EIF4G1, TMEM41A, TMEM41A-DT, TRA2B,
ETV5, BCL6-AS1, IL1RAP, LINC02026, LINC02028, ENSG00000232874, GP5, ENSG00000229334, AC069213.1, NRROS, ENSG00000288990, ENSG00000251535, GAK, ENSG00000273179, CTBP1-DT, SLBP, POLN, HAUS3, ENSG00000290263, ADD1, BLOC1S4, KIAA0232, AC097382.3, LOC105378242, CPEB2,
CPEB2-DT, PROM1, DCAF16, NCAPG, LCORL, ENSG00000289849, DHX15, ARAP2, PGCKA1, TLR6, UBE2K, SLC30A9, ATP8A1, GUF1, GNPDA2, SLAIN2, SNORA26, DANCR, LOC107986281, MIR4449, TMEM165, EXOC1, PAICS, ARL9, SPINK2,
ENSG00000286664, ENSG00000251489, UTP3, AC009570.1, COX18, SEPTIN11, ENSG00000289586, CCNG2, CNOT6L, ENSG00000289379, RASGEF1B, HNRNPD, ENSG00000272677, TMEM150C, SCD5, ABCG2, FAM13A, TIGD2, BMPR1B, METAP1, ADH5, LOC100507053, LAMTOR3, CXXC4, TET2,
GSTCD, INTS12, PAPSS1, SGMS2, RPL34, RPL34-DT, AP1AR, ENSG00000260526, TIFA, NEUROG2, ZGRF1, LARP7, PRSS12, NDUFC1, NAA15, ENSG00000145391, AC112236.2, ENSG00000151611, CTSO, PDGFC, ENSG00000250622, TMEM144, ENSG00000248162, LOC391713, TMEM192,
SPOCK3, SH3RF1, HMGB2, WDR17, ING2, SNX25, CFAP97, ENSG00000249679, CCDC110, FAT1, FRG1, FRG1-DT, ENSG00000248925, PDCD6, PDCD6-AHRR, ZDHHC11B, LOC124906471, ENSG00000188002, SDHAP3, ICE1, ICE1-DT, TENT4A, DAP, DAP-DT, ZFR,
TARS1, AC025754.1, SLC1A3-AS1, ENSG00000249410, IL6ST, IL6ST-DT, PDE4D-AS1, DEPDC1B, ENSG00000287434, DIMT1, IPO11, SREK1IP1, SREK1, AC025442.1, ENSG00000280187, KGD4, HMGN1P12, ENSG00000249085, FAM169A, ENSG00000271714, F2R, ENSG00000225407, TBCA, COX7C, AC008539.1,
MIR2277, ENSG00000287180, ELL2, AC104123.1, PAM, GIN1, PPIP5K2, MAN2A1, TSLP, MCC, ATG12, AP3S1, CSNK1G3, ENSG00000288766, SLC22A4, ZCCHC10, ENSG00000287054, PCBD2, ENSG00000279799, FAM13B, ENSG00000246323, BRD8, KIF20A, PAIP2, SMIM33,
RPL36P11, HARS2, HARS1, ENSG00000288892, PCDHB3, PCDHGA11, PCDH12, RNF14, GNPDA1, NDFIP1, LINC01844, ARHGAP26, MIR145, PPARGC1B, MFAP3, FAM114A2, LARP1, CNOT8, ENSG00000253261, ITK, CYFIP2, ENSG00000253653, THG1L, AC025437.3, NPM1,
UBTD2, PDLIM7, CBY3, ZFP62, RACK1, SNORD95, LINC01600, LINC02521, SERPINB1, LINC01011, NQO2, NQO2-AS1, BPHL, SLC22A23, LOC100507336, ECI2, ECI2-DT, AL136309.4, CDYL, FARS2-AS2, BLOC1S5, BLOC1S5-TXNDC5, MAK, SMIM13, GFOD1,
CD83, ENSG00000289863, DEK, ENSG00000289981, CDKAL1, ALDH5A1, H3C3, HFE, H2BC5, ENSG00000289117, H2BC8, H2AC8, H2BC9, H3C8, ZNF391, H4C12, H2BC15, H2AC15, H2AC16, H2BC17, H2AC17, ENSG00000291008, TRIM27, GABBR1, ZDHHC20P1,
GNL1, PRR3, ATAT1, LINC00243, SFTA2, ENSG00000233529, ENSG00000288587, NFKBIL1, ATP6V1G2, ATP6V1G2-DDX39B, LSM2, HSPA1A, HSPA1L, ZBTB12, ENSG00000225914, HLA-DMB, SLC39A7, RXRB, VPS52, RPS18, TAPBP, KIFC1, PHF1, CUTA, ZBTB9,
ENSG00000274259, ZNF76, PPARD, FANCE, ARMC12, ENSG00000232909, KCTD20, PXT1, STK38, MDGA1, ZFAND3, LRFN2, LINC01276, FOXP4, BYSL, MED20, ENSG00000288721, CCND3, UBR2, PEX39, KLHDC3, MEA1, TJAP1, POLR1C, EXOSC8P1,
VEGFA, AL136131.3, LOC124901321, SCIRT, TMEM63B, MRPL14, CDC5L, RN7SKP116, MCM3, GSTA3, PTP4A1, AL135905.1, LOC128125822, SCAT8, LMBRD1, CGAS, PHIP, AL356776.2, BCKDHB, IBTK, TPBG, ENSG00000111850, AKIRIN2, PM20D2-AS1, RRAGD,
BACH2, ENSG00000260271, GPR63, POU3F2, ASCC3, ENSG00000260000, RNU6-897P, PRDM1, RNA5SP211, OSTM1, AFG1L, ENSG00000287044, ZBTB24, ZBTB24-DT, RPF2, TRAF3IP2, CALHM6, RWDD1, ENSG00000289304, KPNA5, NUS1, ENSG00000289372, MAN1A1, HSF2, HDDC2,
ECHDC1, CCN2, SLC18B1, AL023806.1, AL138916.1, ENSG00000289851, LUADT1, NUP43, LRP11, RAET1E-AS1, HSPA8P15, AL080276.2, CNKSR3, LOC101928868, ENSG00000288520, AL391863.2, SERAC1, GTF2H5, SOD2, ACAT2, SOD2-OT1, AGPAT4, RNASET2, ENSG00000249141, WDR27,
C6orf120, ENSG00000285733, PHF10, AL354892.1, AC147651.3, PDGFA-DT, PRKAR1B, ADAP1, COX19, ZFAND2A, ZFAND2A-DT, NUDT1, MRM2, ENSG00000286192, SNX8, GNA12, AC072054.1, ENSG00000287541, RAC1, DAGLB, ZNF12, CCZ1B, CRPPA, SP4, ENSG00000290069,
MALSU1, LOC107986777, NPY, SKAP2, HOXA1, HOTAIRM1, ENSG00000276528, LOC105375216, ZNRF2, NOD1, BBS9, EEPD1, EPDR1, ENSG00000231916, ENSG00000290065, AC010132.4, UBE2D4, TMED4, AC004938.2, PURB, AC004854.2, FASTKD4, ZPBP, ENSG00000287521, ENSG00000224669,
ZNF138, CCT6P1, CCT6A2P, ENSG00000225969, ABHD11, ELN-AS1, LIMK1, HSPB1, CDK6, CASD1, ENSG00000279067, TECPR1, ZKSCAN5, ZNF655, ENSG00000272647, ZSCAN25, LAMTOR4, ENSG00000288976, PPP1R35, PPP1R35-AS1, PCOLCE-AS1, GNB2, TRIM56, SERPINE1, PRKRIP1,
PMPCB, DLD, SAMTOR, MDFIC, CAV2, ENSG00000235945, ENSG00000004866, POT1, ENSG00000224897, RBM28, RNU7-27P, PRRT4, CALU, ATP6V1F, FLNC-AS1, AC084864.1, LRGUK, STMP1, MTPN, PARP12, CASP2, ENSG00000231840, RNY3, RNY1, GHET1,
PDIA4, ZNF282, ZNF212, ZNF746, ACTR3C, LRRC61, ENSG00000188707, GIMAP6, KCNH2, NOS3, ABCB8, ABCF2, ABCF2-H2BK1, NUB1, PRKAG2, FABP5P3, LINC01003, TNKS, MSRA, ENSG00000260093, AC034111.2, MTUS1, ASAH1, DMTN, NUDT18,
LOC254896, ENSG00000284956, LOXL2-AS1, SLC25A37, KCTD9, CDCA2, ZNF395, ENSG00000259196, UBXN8, MAK16, ASH2L, BAG4, LSM1, PLPP5, ENSG00000289514, SLC20A2, THAP1, ENSG00000286837, UBE2V2, ENSG00000254314, TGS1, TMEM68, SDCBP, YTHDF3, ENSG00000270673,
RRS1, RRS1-DT, VCPIP1, C8orf44-SGK3, LACTB2, XKR9, ENSG00000285579, ELOC, ZC2HC1A, ENSG00000286675, PAG1, LRRCC1, RBIS, CA2, PARAIL, RIPK2, LOC124906712, C8orf88, CDH17, RNF19A, NUDCD1, ENY2, RAD21, RAD21-AS1, MIR3610,
TNFRSF11B, SNTB1, ENSG00000272502, AC108136.1, ZHX2, ENSG00000272384, TBC1D31, C8orf76, FAM91A1, LINC00964, MYC, AC011257.1, NDRG1, ENSG00000289050, AC133634.1, ENSG00000280303, PTK2, SLC45A4, TSNARE1, AC134682.1, GLI4, MAFA, AC067930.3, PYCR3, ZNF623,
ENSG00000181135, PUF60, ENSG00000287222, PARP10, OPLAH, VPS28, TONSL, PPP1R16A, ZNF252P-AS1, ZNF252P, ENSG00000255530, BRD10, MIR4665, DMAC1, AL135923.1, ENSG00000215237, ENSG00000291185, CNTLN, ACER2, AL391834.3, KLHL9, MTAP, ENSG00000264545, RIGI, DCAF12,
UBAP1, NUDT2, KIF24, SPATA31G1, STOML2, TLN1, HINT2, CLTA, MELK, AL450267.1, GRHPR, POLR1E, TRMT10B, FRG1HP, PIP5K1B, KLF9, CEMIP2, GKAP1, LOC124900638, LOC124902204, MIR3153, SEMA4D, PHF2, SLC71A3P, CTSV,
TSTD2, NCBP1, ANP32B, ERP44, TMEFF1, AL359182.1, FKTN, FKTN-AS1, TXN, LPAR1, KIAA1958, ENSG00000230185, FKBP15, SLC31A1, WHRN, ENSG00000226604, TRIM32, ASTN2, C5, GSN, GSN-AS1, TTLL11, GPR21, RPL35, RABEPK,
SLC2A8, LRSAM1, RPL12, TTC16, PTRH1, FPGS, LCN2, MIR3154, GOLGA2, SWI5, PKN3, TBC1D13, DOLPP1, AL592211.2, CRAT, ASB6, UBE2V1P4, MIR6855, GPR107, ENSG00000289226, CFAP77, CACFD1, FAM163B, VAV2, PMPCA,
ENTR1, SEC16A, C9orf163, NOTCH1, NALT1, MIR4674, SNHG7, TMEM141, ENSG00000272896, RABL6, ENSG00000288873, SSNA1, ANAPC2, MT-ND3, MT-ND4, MT-CO3, MT-TG, MT-TR, MT-ND4L, AKAP17A, WWC3, LOC105373133, ENSG00000289959, CLTRN, ENSG00000285602,
CA5BP1, ZRSR2, AL807740.1, KLHL15, PCYT1B, TAB3, RPGR, BCOR, SYN1, ZNF182, SPACA5, PQBP1, TIMM17B, OTUD5, ENSG00000288908, TFE3, GPKOW, PLP2, PPP1R3F, CCNB3, FAM120C, GNL3L, TRO, UBQLN2, SPIN2B,
AL022157.1, TAF1, MAGT1, RTL3, RNU6-995P, SH3BGRL, HMGN5, CHM, ENSG00000289923, NXT2, ACSL4, ENSG00000289365, AMOT, WDR44, RNF113A, NDUFA1, THOC2, XIAP, UTP14A, ENSG00000235189, ZNF280C, MBNL3, PHF6, PABIR3, MMGT1,
SLC9A6, RBMX, EOLA1, ENSG00000241489, EOLA2, EOLA2-DT, IDH3G, SSR4, LAGE3, FAM87B, ENSG00000290784, ENSG00000225880, LINC01128, ENSG00000230021, ENSG00000272438, KLHL17, ISG15, C1orf159, VWA1, ATAD3B, ATAD3A, CDK11B, FO704657.1, PEX10, PLEKHG5,
THAP3, DNAJC11, CAMTA1, VAMP3, PIK3CD-AS2, AL357140.4, LZIC, NMNAT1, AL357140.2, CENPS, CENPS-CORT, AL139424.1, PEX14, TARDBP, NPPB, AL096840.2, LINC02766, DNAJC16, SPEN-AS1, FAM131C, ENSG00000285853, MFAP2, ATP13A2, RCC2-AS1, ALDH4A1,
AL137127.1, DDOST, NBPF3, ALPL, RAP1GAP, PITHD1, FUCA1, LINC02800, RCAN3AS, MTFR1L, AL020996.1, UBXN11, GPATCH3, NUDC, TRNP1, SYTL1, PPP1R8, ENSG00000286433, GMEB1, MATN1-AS1, ENSG00000237329, SNRNP40, MTMR9LP, AL109945.1, RBBP4,
TSLIG1, HPCA, AK2, AZIN2, TRIM62, SMIM12, CSF3R, AL596257.1, MEAF6, MTF1, LINC01343, PPIEL, MFSD2A, RLF, CITED4, CTPS1, FOXJ3, ATP6V0CP4, KDM4A, ENSG00000284989, SLC6A9, AKR1A1, PIK3R3, RAD54L, ENSG00000291138,
CMPK1, RNF11, TUT4, SHISAL2A, COA7, CZIB, CZIB-DT, HNRNPA3P12, ENSG00000225632, DHCR24, ENSG00000233203, AC096536.2, MYSM1, CACHD1, LINC01359, DNAJC6, LRRC40, LRRIQ3, FPGT, FPGT-TNNI3K, CRYZ, TYW3, DNAJB4, AC103591.3, RPL10AP4,
ENSG00000289881, BCL10, ENSG00000223653, DDAH1, ODF2L, KYAT3, RBMXL1, RN7SKP272, BTBD8, GCLM, ARHGAP29-AS1, F3, ENSG00000288736, ENSG00000235501, PTBP2, FRRS1, DBT, ENSG00000230287, AC104506.1, ENSG00000230946, AC093157.2, RNPC3, RNPC3-DT, PRMT6, VAV3-AS1,
AL359258.2, GPSM2, GNAT2, CSF1, AHCYL1, KCNA2, KCNA3, CEPT1, DRAM2, CIMAP3, INKA2, INKA2-AS1, MOV10, PPM1J, LRIG2, LRIG2-DT, SLC22A15, LINC01779, ATP1A1, AL390066.2, MAN1A2, ZNF697, NOTCH2, NBPF8, RNVU1-2A,
GPHRA, NBPF25P, ENSG00000289565, NBPF11, RNVU1-21, MIR5087, RPL6P31, PRPF3, ADAMTSL4, MIR4257, ENSG00000289457, RN7SL473P, MCL1, LOC107985203, ENSA, LOC112268239, CTSS, GABPB2, SEMA6C, ENSG00000289288, PIP5K1A, PI4KB, AL391069.3, RFX5, RFX5-AS1,
PSMB4, CGN, SNX27, RORC, AL450992.3, ENSG00000233792, FLG-AS1, S100A9, S100A8, S100A16, S100A13, S100A1, INTS3, DENND4B, AL358472.3, JTB, JTB-DT, HAX1, KCNN3, SHC1, CKS1B, FLAD1, THBS3-AS1, MIR92B, GBA1LP,
ENSG00000203761, ARHGEF2-AS1, PMF1, PMF1-BGLAP, ENSG00000288835, PRCC, ENSG00000286073, KIRREL1, AL138899.1, ACKR1, PIGM, VANGL2, ITLN2, SDHC, ENSG00000289141, DUSP12, ATF6, ATF6-DT, ENSG00000234142, GPR161, SFT2D2, CRYZL2P, ENSG00000213058, QSOX1, RNASEL
